positive regulation of vascular associated smooth muscle cell apoptotic process (GO:1905461)
Homo sapiens, miEAA, GO Annotations mature

microRNAs (3):
hsa-miR-1-3p hsa-miR-140-5p hsa-miR-24-3p
